Organism: Homo sapiens
Source: ChEA3 tissue library, circulatory
Content: genes co-expressed with the factor in samples of this tissue

Co-expressed genes (300):
IKBKG, FBXL6, R3HDM4, CCDC137, CFAP184, PORCN, KLHL17, RHOT2, SSH3, TMUB1, ARMC7, SCAMP3, MRPL4, PEX14, ABHD16B, ZNHIT2, SLC66A1, MAP7D1, SOX15, ZFPL1, ATP6V0C, BORCS8-MEF2B, ZNF865, CYB561D1, C6orf136,
LMF2, KLF16, ZNF707, GFER, RHBDD2, VSIG10L, ZNF837, ZDHHC18, UBALD1, ATG4B, C1QTNF12, TMEM11, TMEM259, ZNF408, RNF126, C19orf47, RUSC1, GNB2, SDF4, RAB40C, NAA80, SNX8, ZNF580, ALKBH6, MOSPD3,
MED29, SLC45A1, SLC25A22, RBM42, GPR137, SLC39A3, CCDC124, SLC25A39, FAM174C, SIRT6, ZDHHC12, CENPT, ELFN2, NSMF, SPHK2, RP4-669L17.8, INCA1, ATP5F1D, YDJC, MRPL12, TUBG2, AC112497.1, PUSL1, PIGT, RTL8A,
GLI4, HCN3, MLST8, TNFSF12, DDRGK1, BCL7B, COMMD5, TMEM86B, POLR2E, ZNF628, PRR7, ADAT3, RELL2, STUB1, ENKD1, ARHGDIA, CLPP, CYSRT1, ZGPAT, C1orf159, G6PC3, WASH7P, NDUFAF8, MRPL38, KPTN,
SNAPC4, ADCK5, COL11A2, NME4, FRS3, ARHGAP39, NAT14, ZNF777, LRFN4, CPTP, CCDC106, FAM229A, DECR2, EMD, GAS2L1, CCDC183, COMTD1, MCOLN1, ZSCAN12P1, BBLN, PPP1R16A, TMEM222, ASIC3, PPM1J, ABHD12,
GSK3A, PIP5KL1, FAAP20, TBC1D25, DNTTIP1, TNFSF9, MAP6D1, SDHAF1, MIR1199, DUS1L, RAB1B, PRICKLE3, DOHH, SAP25, CSNK1D, SGTA, DXO, KLC2, SIRT7, EMC6, TRABD, OTUD5, NDOR1, AKT1S1, VPS9D1,
BAD, C11orf68, RING1, SCAMP4, CCDC22, REEP6, ORAI1, TMEM161A, MCAT, CFAP119, FAM110A, TSEN34, CLPTM1, SAMD10, TRIP6, RAB5C, CUEDC1, KAT2A, PDXP, TBC1D17, DAGLA, FAM131C, RHBDL1, UCN, B3GAT3,
SNORC, CCDC9, MYEOV, BSG, PYGO2, RCE1, COASY, CRTC2, CNIH2, ETV2, EMC8, WIZ, PPIL2, CLDND2, ZGLP1, PEX11G, INO80E, SLC38A12, TMEM175, RNF166, ABHD8, ASCC2, LPAR2, TEN1, GPS1,
MAP1LC3A, PPCDC, CBARP, ZNF598, EOLA2, LRFN3, ANO7, MRPS2, SNRNP70, KRT15, DGCR6L, HYAL3, DNAJC30, MLF2, FDX2, THAP4, MYG1, ASB6, FN3KRP, ALG1L6P, RAB24, SCAF1, UCK1, FAM86C1P, BRME1,
CDK11B, ACD, LDOC1, MPV17L2, UBE2J2, NDUFS8, STK11IP, ARHGAP33, ZNF653, PMVK, ANKRD23, AC006987.4, NOC4L, ABHD14B, NTN5, TRIP10, TRNP1, SH3GL1P3, MRPL41, RP11-81A22.5, RP11-274B21.4, CFAP410, AP5Z1, CHST10, FAM50A,
TRADD, SHARPIN, SLC9A5, ABHD14A, MSTO2P, NRSN2, PIERCE1, TMEM54, CDK3, TPRN, ALG3, COTL1, PFN1, SLC52A2, SF3B4, JOSD2, U47924.6, MGAT5B, MBD1, TP53I13, PAK4, SCO2, LCAT, EXOSC4, ZMYND19,
KCTD13, PARP16, PIGZ, FO538757.1, SYNGR1, FIZ1, ZNF575, NAT9, ZNF446, TRAPPC1, SLC75A1, MRPS34, RHOG, PAQR6, ECE2, CISD3, ESS2, NTMT1, HGS, C1orf35, STARD3, ELK1, DPH1, TSR2, FKRP

Transcription factor: HOXB2 (homeobox B2)
